Hepatitis
Homo sapiens, Human Phenotype Ontology gene annotations

Inflammation of the liver.

Identifier: HP:0012115
Synonyms: Liver inflammation
Parent terms: is a Increased inflammatory response; is a Abnormal liver morphology
Child terms with annotated genes: Fulminant hepatitis (4); Interface hepatitis (2); Giant cell hepatitis (5); Acute hepatitis (2); Atypical or prolonged hepatitis (2); Chronic hepatitis (11); Unusual liver infection (17)

Genes with this phenotype in their diseases (71):
- ACP5 (acid phosphatase 5, tartrate resistant): Spondyloenchondrodysplasia (ORPHA:1855, occasional)
- AIRE (autoimmune regulator): Autoimmune polyendocrinopathy type 1 (ORPHA:3453, occasional)
- ALMS1 (ALMS1 centrosome and basal body associated protein): Alström syndrome (ORPHA:64, occasional)
- ARID2 (AT-rich interaction domain 2): Coffin-Siris syndrome 6 (OMIM:617808, 1/1)
- ARPC5 (actin related protein 2/3 complex subunit 5): immunodeficiency 113 with autoimmunity and autoinflammation (OMIM:620565, 1/2)
- ATP7A (ATPase copper transporting alpha): Occipital horn syndrome (ORPHA:198, frequent)
- ATP7B (ATPase copper transporting beta): Wilson disease (ORPHA:905, very frequent)
- BLNK (B cell linker): Autosomal non-syndromic agammaglobulinemia (ORPHA:33110, occasional)
- BTK (Bruton tyrosine kinase): X-linked agammaglobulinemia (ORPHA:47, occasional)
- C1S (complement C1s): complement component C1s deficiency (OMIM:613783)
- CASP10 (caspase 10): Autoimmune lymphoproliferative syndrome (ORPHA:3261, occasional)
- CD247 (CD247 molecule): T-B+NK+ severe combined immunodeficiency due to CD3delta/CD3epsilon/CD3zeta deficiency (ORPHA:169160, occasional)
- CD3D (CD3 delta subunit of T-cell receptor complex): T-B+NK+ severe combined immunodeficiency due to CD3delta/CD3epsilon/CD3zeta deficiency (ORPHA:169160, occasional)
- CD3E (CD3 epsilon subunit of T-cell receptor complex): T-B+NK+ severe combined immunodeficiency due to CD3delta/CD3epsilon/CD3zeta deficiency (ORPHA:169160, occasional)
- CD40LG (CD40 ligand): hyper-IgM syndrome type 1 (OMIM:308230, 9/56)
- CD79A (CD79a molecule): Autosomal non-syndromic agammaglobulinemia (ORPHA:33110, occasional)
- CD79B (CD79b molecule): Autosomal non-syndromic agammaglobulinemia (ORPHA:33110, occasional)
- CILK1 (ciliogenesis associated kinase 1): Cranioectodermal dysplasia 6 (OMIM:621337, 1/1)
- CLEC7A (C-type lectin domain containing 7A): Chronic mucocutaneous candidiasis (ORPHA:1334, occasional)
- COG6 (component of oligomeric golgi complex 6): Hypohidrosis-enamel hypoplasia-palmoplantar keratoderma-intellectual disability syndrome (ORPHA:363523, occasional)
- CYP7A1 (cytochrome P450 family 7 subfamily A member 1): Hypercholesterolemia due to cholesterol 7alpha-hydroxylase deficiency (ORPHA:209902, very frequent)
- CYP7B1 (cytochrome P450 family 7 subfamily B member 1): congenital bile acid synthesis defect 3 (OMIM:613812)
- FAS (Fas cell surface death receptor): Autoimmune lymphoproliferative syndrome (ORPHA:3261, occasional)
- FASLG (Fas ligand): Autoimmune lymphoproliferative syndrome (ORPHA:3261, occasional)
- FOXP3 (forkhead box P3): immune dysregulation-polyendocrinopathy-enteropathy-X-linked syndrome (OMIM:304790, 4/28); Immune dysregulation-polyendocrinopathy-enteropathy-X-linked syndrome (ORPHA:37042, occasional)
- GLIS3 (GLIS family zinc finger 3): neonatal diabetes mellitus with congenital hypothyroidism (OMIM:610199)
- GNAS (GNAS complex locus): McCune-Albright syndrome (ORPHA:562, very rare)
- GPR35 (G protein-coupled receptor 35): Primary sclerosing cholangitis (ORPHA:171, occasional)
- GUSB (glucuronidase beta): Mucopolysaccharidosis type 7 (ORPHA:584, frequent)
- IFIH1 (interferon induced with helicase C domain 1): Aicardi-Goutieres syndrome 7 (OMIM:615846, 1/5)
- IGHM (immunoglobulin heavy constant mu): Autosomal non-syndromic agammaglobulinemia (ORPHA:33110, occasional)
- IGLL1 (immunoglobulin lambda like polypeptide 1): Autosomal non-syndromic agammaglobulinemia (ORPHA:33110, occasional)
- IL12A (interleukin 12A): Primary biliary cholangitis (ORPHA:186, occasional)
- IL12RB1 (interleukin 12 receptor subunit beta 1): Primary biliary cholangitis (ORPHA:186, occasional)
- IL17F (interleukin 17F): Chronic mucocutaneous candidiasis (ORPHA:1334, occasional)
- IL17RA (interleukin 17 receptor A): Chronic mucocutaneous candidiasis (ORPHA:1334, occasional)
- IL17RC (interleukin 17 receptor C): Chronic mucocutaneous candidiasis (ORPHA:1334, occasional)
- IL27RA (interleukin 27 receptor subunit alpha): Immunodeficiency 134 (Epstein-Barr virus-specific) (OMIM:621405, 1/1)
- IRF4 (interferon regulatory factor 4): immunodeficiency 131 (OMIM:621097, 1/1)
- IRF5 (interferon regulatory factor 5): Primary biliary cholangitis (ORPHA:186, occasional)
- ITCH (itchy E3 ubiquitin protein ligase): syndromic multisystem autoimmune disease due to ITCH deficiency (OMIM:613385, 3/10); Syndromic multisystem autoimmune disease due to Itch deficiency (ORPHA:228426, frequent)
- LRRC8A (leucine rich repeat containing 8 VRAC subunit A): Autosomal non-syndromic agammaglobulinemia (ORPHA:33110, occasional)
- MMEL1 (membrane metalloendopeptidase like 1): Primary biliary cholangitis (ORPHA:186, occasional)
- MST1 (macrophage stimulating 1): Primary sclerosing cholangitis (ORPHA:171, occasional)
- NEUROG3 (neurogenin 3): congenital malabsorptive diarrhea 4 (OMIM:610370, 1/1)
- OTULIN (OTU deubiquitinase with linear linkage specificity): autoinflammation, panniculitis, and dermatosis syndrome, autosomal dominant (OMIM:621030, 1/1)
- PGM1 (phosphoglucomutase 1): PGM1-congenital disorder of glycosylation (OMIM:614921, 2/11)
- PI4KA (phosphatidylinositol 4-kinase alpha): Combined immunodeficiency-multiple intestinal atresia (ORPHA:436252, very rare)
- PIEZO1 (piezo type mechanosensitive ion channel component 1 (Er blood group)): dehydrated hereditary stomatocytosis with or without pseudohyperkalemia and/or perinatal edema (OMIM:194380, occasional)
- PIK3CD (phosphatidylinositol-4,5-bisphosphate 3-kinase catalytic subunit delta): Autosomal non-syndromic agammaglobulinemia (ORPHA:33110, occasional)
- PIK3R1 (phosphoinositide-3-kinase regulatory subunit 1): Autosomal non-syndromic agammaglobulinemia (ORPHA:33110, occasional)
- POU2AF1 (POU class 2 homeobox associating factor 1): Primary biliary cholangitis (ORPHA:186, occasional)
- RC3H1 (ring finger and CCCH-type domains 1): hemophagocytic lymphohistiocytosis, familial, 6 (OMIM:618998, 1/1)
- SEMA4D (semaphorin 4D): Primary sclerosing cholangitis (ORPHA:171, occasional)
- SERPINA1 (serpin family A member 1): Alpha-1-antitrypsin deficiency (ORPHA:60, frequent)
- SHPK (sedoheptulokinase): Isolated sedoheptulokinase deficiency (ORPHA:440713, frequent)
- SLC25A15 (solute carrier family 25 member 15): Hyperornithinemia-hyperammonemia-homocitrullinuria syndrome (ORPHA:415, frequent)
- SPI1 (Spi-1 proto-oncogene): Autosomal non-syndromic agammaglobulinemia (ORPHA:33110, occasional)
- SPIB (Spi-B transcription factor): Primary biliary cholangitis (ORPHA:186, occasional)
- SPINK5 (serine peptidase inhibitor Kazal type 5): Netherton syndrome (OMIM:256500, 1/1)
- STAT1 (signal transducer and activator of transcription 1): STAT1-related autoimmune enteropathy and endocrinopathy-susceptibility to chronic infections syndrome (ORPHA:391487, occasional)
- SYK (spleen associated tyrosine kinase): immunodeficiency 82 with systemic inflammation (OMIM:619381, 1/6)
- TBX19 (T-box transcription factor 19): Congenital isolated ACTH deficiency (ORPHA:199296, occasional)
- TCF3 (transcription factor 3): Autosomal non-syndromic agammaglobulinemia (ORPHA:33110, occasional)
- TCF4 (transcription factor 4): Primary sclerosing cholangitis (ORPHA:171, occasional)
- TNFSF15 (TNF superfamily member 15): Primary biliary cholangitis (ORPHA:186, occasional)
- TNPO3 (transportin 3): Primary biliary cholangitis (ORPHA:186, occasional)
- TPP2 (tripeptidyl peptidase 2): Autoimmune hemolytic anemia-autoimmune thrombocytopenia-primary immunodeficiency syndrome due to TPP2 deficiency (ORPHA:444463, very frequent)
- TRAF3IP2 (TRAF3 interacting protein 2): Chronic mucocutaneous candidiasis (ORPHA:1334, occasional)
- TTC7A (tetratricopeptide repeat domain 7A): Combined immunodeficiency-multiple intestinal atresia (ORPHA:436252, very rare)
- XIAP (X-linked inhibitor of apoptosis): X-linked lymphoproliferative disease due to XIAP deficiency (OMIM:300635, 8/9); X-linked lymphoproliferative disease due to XIAP deficiency (ORPHA:538934, frequent)

Genes in whose patients this phenotype was looked for and not seen (2):
- WAS (WASP actin nucleation promoting factor): Wiskott-Aldrich syndrome (OMIM:301000, 0/1)
- PTCRA (pre T cell antigen receptor alpha): immunodeficiency 126, susceptibility to (OMIM:620931, 0/1)

Further genes annotated to more specific terms (28):
- AKR1D1 (aldo-keto reductase family 1 member D1)
- AMACR (alpha-methylacyl-CoA racemase)
- APC (APC regulator of Wnt signaling pathway)
- AXIN1 (axin 1)
- CASP8 (caspase 8)
- CIITA (class II major histocompatibility complex transactivator)
- COG8 (component of oligomeric golgi complex 8)
- CTNNB1 (catenin beta 1)
- FOXN1 (forkhead box N1)
- HBB (hemoglobin subunit beta)
- HSD3B7 (hydroxy-delta-5-steroid dehydrogenase, 3 beta- and steroid delta-isomerase 7)
- IGF2R (insulin like growth factor 2 receptor)
- IGHG2 (immunoglobulin heavy constant gamma 2 (G2m marker))
- IGKC (immunoglobulin kappa constant)
- IL18BP (interleukin 18 binding protein)
- IL21R (interleukin 21 receptor)
- KRT18 (keratin 18)
- MET (MET proto-oncogene, receptor tyrosine kinase)
- PDGFRL (platelet derived growth factor receptor like)
- PIK3CA (phosphatidylinositol-4,5-bisphosphate 3-kinase catalytic subunit alpha)
- RFX5 (regulatory factor X5)
- RFXANK (regulatory factor X associated ankyrin containing protein)
- RFXAP (regulatory factor X associated protein)
- SH2D1A (SH2 domain containing 1A)
- SKIC2 (SKI2 subunit of superkiller complex)
- TP53 (tumor protein p53)
- VIPAS39 (VPS33B interacting protein, apical-basolateral polarity regulator, spe-39 homolog)
- VPS33B (VPS33B late endosome and lysosome associated)
